oxidoreductase activity, acting on the aldehyde or oxo group of donors, oxygen as acceptor
Sus scrofa, Gene Ontology annotations

Catalysis of an oxidation-reduction (redox) reaction in which an aldehyde or ketone (oxo) group acts as a hydrogen or electron donor and reduces oxygen.

Identifier: GO:0016623
Parent terms: is a oxidoreductase activity, acting on the aldehyde or oxo group of donors
Child terms with annotated genes: aldehyde oxidase activity (3); glyoxylate oxidase activity (1)
Aspect: molecular function
Evidence codes: IEA electronic annotation

Genes annotated directly (1):
- AOX1 (aldehyde oxidase 1): enables, IEA

Further genes annotated to more specific terms (3):
AOX2, AOX4, HAO1
